Organism: Homo sapiens
Source: Enrichr library lncHUB lncRNA Co-Expression
Set type: genes whose expression correlates most with the named gene across public RNA-seq samples
Resource: https://amp.pharm.mssm.edu/lnchub/

Genes (100):
AAK1, AGO3, ALMS1, ANKAR, ANKRD36, ANKRD36B, ASH1L, ATP9B, BAZ2B, BDP1, BIRC6, BLTP1, BRAF, BTBD18, C11orf65, CARF, CD160, CENPC, CPLANE1, CREBRF, ERCC6L2, GCNT7, GPR52, HERC1, HMBOX1,
INO80D, KIAA1328, KMT2A, KMT2C, LNPEP, MBD5, MECP2, MGA, NBPF19, NFAT5, OCLM, OR11H1, OR11H12, OR1L6, OR2A2, OR2AE1, OR52B6, PBOV1, PCBD2, PCNX1, PHC3, PLCL2, POU5F2, PRSS48, PXK,
RC3H1, RGPD6, RGPD8, SHPRH, SLC60A2, SPATA31G1, SPDYE1, SPDYE16, SPDYE2, SPDYE21, SPDYE2B, SPDYE5, SPIN2A, TAS2R13, TAS2R3, TAS2R4, TNRC6B, TSSK4, UBN2, USF3, USP17L11, USP17L12, USP17L15, USP17L17, USP17L20,
USP17L24, UTRN, WDPCP, ZBTB20, ZC3H6, ZFHX3, ZNF141, ZNF154, ZNF221, ZNF407, ZNF417, ZNF460, ZNF483, ZNF493, ZNF506, ZNF546, ZNF571, ZNF573, ZNF585B, ZNF717, ZNF780B, ZNF782, ZNF808, ZNF81, ZNF852

Gene list: LINC00484
